Organism: Saccharomyces cerevisiae S288C
Source: Saccharomyces Genome Database phenotype annotations

Genes whose perturbation gives this phenotype (3):
- EGD2 (Egd2p): null, classical genetics, mitochondrial import of mitochondrially-targeted proteins; substantially decreased relative to wild  PMID:9482879
- PUF3 (mRNA-binding protein PUF3): null, classical genetics, mutation blocks anterograde but not retrograde mitochondrial transport PMID:17210948
- MIM2 (Mim2p): null, classical genetics, Tom20p, Fzo1p, and Ugo1p do not accumulate in mitochondria PMID:22467864

Phenotype: mitochondrial transport: abnormal
Import of proteins into mitochondria.
